Disease: brain small vessel disease 3
Species: Caenorhabditis elegans
Database: Alliance of Genome Resources disease annotations
Description: A brain small vessel disease characterized by impaired basement membrane morphology resulting in increased fragility of cerebral blood vessels and an increased risk of intracranial bleeds of variable severity that has material basis in homozygous or compound heterozygous mutation in the COLGALT1 gene on chromosome 19p13.11.
Identifier: DOID:0112315
Synonyms: BSVD3; COLGALT1-RELATED CONDITION
Parent terms: is a autosomal recessive disease; is a brain small vessel disease
Evidence codes: IEA electronic annotation

Associated genes (1):
- D2045.9 (Glycosyltransferase 25 family member): implicated via orthology, IEA based on COLGALT1 (Hsa)
